Organism: Mus musculus
Source: Alliance of Genome Resources disease annotations
Evidence codes: IEA electronic annotation

Associated genes (1):
- Wrap53 (WD repeat containing, antisense to Trp53): implicated via orthology, IEA based on WRAP53 (Hsa)

Disease: autosomal recessive dyskeratosis congenita 3
A dyskeratosis congenita that has material basis in an autosomal recessive mutation of the WRAP53 gene on chromosome 17p13.1.
Identifier: DOID:0070019
Synonyms: DKCB3; WRAP53-RELATED CONDITION
Parent terms: is a Autosomal Recessive Dyskeratosis Congenita
